acetolactate synthase activity
Bos taurus, Gene Ontology annotations

Catalysis of the reaction: H+ + 2 pyruvate = (2S)-2-acetolactate + CO2. Can also convert 2-oxobutanoate and pyruvate to (S)-2-ethyl-2-hydroxy-3-oxobutanoate.

Identifier: GO:0003984
Parent terms: is a transketolase or transaldolase activity
Aspect: molecular function
Evidence codes: IBA biological aspect of ancestor

Genes annotated directly (1):
- HACL2 (2-hydroxyacyl-CoA lyase 2): enables, IBA
